GO term: malate dehydrogenase (decarboxylating) (NAD+) activity
Species: Danio rerio
Database: Gene Ontology annotations
Description: Catalysis of the reaction: (S)-malate + NAD+ = pyruvate + CO2 + NADH.
Identifier: GO:0004471
Synonyms: malate dehydrogenase (oxaloacetate-decarboxylating) activity
Parent terms: is a malic enzyme activity; is a oxidoreductase activity, acting on the CH-OH group of donors, NAD or NADP as acceptor
Aspect: molecular function
Evidence codes: IEA electronic annotation

Genes annotated directly (1):
- me2 (malic enzyme 2, NAD(+)-dependent, mitochondrial): enables, IEA
